Organism: Homo sapiens
Source: DIANA-TarBase v9 (part 1 of 2)

Targets supported by CLASH, HITS-CLIP, PAR-CLIP (1):
- KLF6 (KLF transcription factor 6)

Targets supported by Chimeric fragments (4):
RPL30, ZNF595, RBM15B, CCNJL

Targets supported by Chimeric fragments, HITS-CLIP (6):
ZBTB41, NTNG1, TSLIG2, YES1, MCM2, STT3A

Targets supported by Chimeric fragments, HITS-CLIP, PAR-CLIP (7):
- ANP32E (acidic nuclear phosphoprotein 32 family member E)
- CAND1 (cullin associated and neddylation dissociated 1)
- GPR180 (G protein-coupled receptor 180)
- IL10RB (interleukin 10 receptor subunit beta)
- NF2 (NF2, moesin-ezrin-radixin like (MERLIN) tumor suppressor)
- PLEKHA1 (pleckstrin homology domain containing A1)
- TNPO1 (transportin 1)

Targets supported by Chimeric fragments, HITS-CLIP, PAR-CLIP, qCLASH (1):
ITPRID2

Targets supported by Chimeric fragments, PAR-CLIP (1):
- FGF9 (fibroblast growth factor 9)

Targets supported by HITS-CLIP (3199):
A2M, AAK1, AASS, ABCA1, ABCA3, ABCB1, ABCC4, ABCC9, ABCD2, ABCD3, ABCE1, ABHD10, ABHD16A, ABHD2, ABI2, ABL2, ABLIM3, ABR, ABRACL, ABRAXAS2, ABTB2, ABTB3, ACAA2, ACADVL, ACAP2,
ACAP3, ACAT1, ACAT2, ACBD7, ACO1, ACOT13, ACP1, ACSL3, ACSL4, ACSL6, ACTG1, ACTG2, ACTL6A, ACTN1, ACTN2, ACTR1B, ACTR3, ACTR8, ACVR1C, ACVR2A, ADAM10, ADAM19, ADAM22, ADAM23, ADAM9,
ADAMTS12, ADAMTS5, ADAMTS9, ADAP2, ADARB2, ADCY2, ADCY5, ADCY9, ADCYAP1, ADCYAP1R1, ADD3, ADGRA2, ADGRA3, ADGRB2, ADGRB3, ADGRE5, ADGRG1, ADGRG6, ADGRL2, ADGRL3, ADGRL4, ADGRV1, ADIPOR1, ADIPOR2, ADO,
ADRA2A, ADRB2, ADSL, AFAP1, AFF2, AFF3, AFP, AFTPH, AGFG1, AGO1, AGPAT1, AGPAT3, AGPAT5, AGTPBP1, AHCTF1, AHCYL1, AHSA1, AIFM1, AIRIM, AJAP1, AKAP11, AKAP5, AKAP6, AKAP7, AKAP9,
AKR7L, AKT1, ALAS1, ALCAM, ALDH1L2, ALDH4A1, ALDH7A1, ALG12, ALG9, ALKAL2, ALKBH5, ALPL, AMD1, AMFR, AMN1, AMPD1, ANAPC7, ANGEL2, ANGPT2, ANGPTL2, ANK3, ANKHD1, ANKHD1-EIF4EBP3, ANKMY2, ANKRA2,
ANKRD12, ANKRD13C, ANKRD17, ANKRD28, ANKRD34C, ANKRD39, ANKRD42, ANKRD44, ANKRD49, ANKRD52, ANKS1A, ANKZF1, ANLN, ANO10, ANO8, ANXA1, ANXA6, AP1B1, AP1G1, AP2B1, AP2S1, AP3B1, AP3M1, AP4B1, AP4M1,
AP5B1, AP5M1, APAF1, APBB2, APH1B, APIP, APOE, APPBP2, APPL2, AQP4, AQR, ARB2A, ARCN1, ARF3, ARF6, ARFGAP3, ARFGEF3, ARFIP1, ARHGAP11A-SCG5, ARHGAP21, ARHGAP30, ARHGAP32, ARHGAP5, ARHGEF10, ARHGEF17,
ARHGEF19, ARHGEF26, ARHGEF38, ARHGEF40, ARHGEF6, ARHGEF9, ARID1A, ARID2, ARID4B, ARID5B, ARL1, ARL14EP, ARL15, ARL2BP, ARL4A, ARL5A, ARL6IP5, ARMC7, ARMC8, ARMCX1, ARMCX5-GPRASP2, ARNT2, ARPC5, ARPC5L, ARPIN,
ARPIN-AP3S2, ARPP21, ARRDC1, ART3, ASAP1, ASAP2, ASB1, ASB7, ASCC1, ASF1B, ASPN, ASTN1, ASXL3, ATAD2B, ATAD5, ATE1, ATF4, ATF5, ATF6, ATF7, ATF7-NPFF, ATG13, ATG2B, ATG3, ATG4B,
ATG7, ATIC, ATL1, ATL3, ATM, ATN1, ATOX1, ATP11A, ATP1A1, ATP1A2, ATP1A3, ATP2A3, ATP2B3, ATP5F1B, ATP5MC3, ATP5MF-PTCD1, ATP5MK, ATP6AP1, ATP6V1A, ATP6V1D, ATP6V1H, ATP7A, ATP8A1, ATP8A2, ATP8B1,
ATP9A, ATP9B, ATPAF1, ATR, ATRAID, ATRN, ATRNL1, ATXN7, AUH, AUTS2, AXL, AZI2, B3GALT1, B3GAT1, BAALC, BAG3, BAHCC1, BAMBI, BAP1, BAZ2B, BBS12, BBS2, BBS5, BBS7, BCAN,
BCAR1, BCAR3, BCAS3, BCL2, BCL2L13, BCL2L2, BCL6, BCL9, BCOR, BDNF, BDP1, BEND6, BEND7, BHLHE41, BICC1, BICD1, BICDL1, BICRA, BIN3, BIRC2, BIVM-ERCC5, BKGD, BLTP2, BLZF1, BMERB1,
BMI1, BMP2K, BMPR2, BNIP2, BNIP3L, BOD1L1, BORCS7, BORCS7-ASMT, BPHL, BPTF, BRAP, BRCA2, BRD10, BRD3, BRD4, BRI3BP, BRINP1, BRK1, BROX, BRPF3, BRWD3, BSN, BST2, BTAF1, BTBD1,
BTBD6, BTBD7, BTBD8, BUB1, BUD13, BUD23, BX664615.2, C11orf87, C12orf43, C15orf61, C17orf58, C2CD2L, C2CD4C, C2orf80, C4A, C4B, C4orf33, C5AR2, C5orf24, C6orf120, C6orf136, C7orf25, C9orf78, CA8, CABYR,
CACNA1A, CACNA1H, CACNA1I, CACNA2D1, CACNB1, CACNG3, CACNG4, CADM2, CADM3, CADPS, CADPS2, CALM3, CALU, CAMK1D, CAMK4, CAMKV, CAMLG, CAMSAP1, CAND2, CAPN1, CAPRIN2, CAPZA1, CARF, CARS1, CASD1,
CASKIN1, CASP2, CASP6, CASQ2, CASTOR2, CATSPERT, CAV1, CAVIN2, CBFA2T2, CBFA2T3, CBLL1, CBLN4, CBX5, CBY1, CCDC117, CCDC126, CCDC144A, CCDC148, CCDC170, CCDC171, CCDC175, CCDC28A, CCDC6, CCDC85C, CCDC87,
CCDC90B, CCDC91, CCNA1, CCNA2, CCNC, CCNE2, CCNO, CCNT2, CCP110, CCSER1, CD109, CD163, CD164, CD34, CD36, CD44, CD53, CD59, CD63, CD9, CDC42, CDC42BPA, CDC42SE2, CDC50A, CDC5L,
CDCA2, CDCA7L, CDH1, CDH10, CDH11, CDH22, CDH4, CDH7, CDH8, CDK12, CDK5, CDK5RAP1, CDK5RAP2, CDKL2, CDKN1A, CDKN1C, CDKN2D, CDO1, CDON, CDS1, CDS2, CDT1, CDYL, CDYL2, CEBPA,
CEBPB, CEBPG, CELA3B, CELSR2, CEMIP, CEMIP2, CEND1, CENPI, CENPK, CENPS-CORT, CEP120, CEP126, CEP135, CEP170B, CEP192, CEP295, CEP350, CEP41, CEP57, CEP57L1, CEP68, CEP70, CEP85, CERCAM, CERS2,
CFAP20, CFAP298, CFAP36, CFH, CFL2, CFLAR, CFP, CGNL1, CGRRF1, CHCHD1, CHCHD4, CHD1, CHD2, CHD4, CHD9, CHGA, CHGB, CHKA, CHL1, CHML, CHMP3, CHPT1, CHST1, CHST11, CHST12,
CHST2, CHST7, CHSY3, CHTOP, CHURC1-FNTB, CIAO2A, CILK1, CIP2A, CIPC, CIRBP, CIT, CLASP2, CLCA4, CLCN5, CLGN, CLIC1, CLIC2, CLIC4, CLIP1, CLIP4, CLK1, CLK3, CLN5, CLPP, CLPTM1L,
CLSTN2, CLTC, CLTCL1, CLU, CLVS2, CMAS, CMBL, CMC2, CMIP, CMTM4, CMTR2, CNBP, CNN3, CNNM2, CNNM4, CNOT8, CNR1, CNTLN, CNTN1, CNTN4, CNTNAP1, CNTNAP2, COA7, COASY, COBLL1,
COL18A1, COL1A1, COL1A2, COL27A1, COL4A2, COL4A5, COL5A1, COL5A2, COL8A1, COLEC12, COMMD3-BMI1, COPA, COPS3, COPS8, COQ10B, COQ6, COQ9, CORO1C, CORO2A, CORT, COX18, COX7B, CPD, CPLX1, CPLX2,
CPNE1, CPQ, CPSF6, CPSF7, CPT2, CPTP, CRACD, CREB1, CREBL2, CREBRF, CRELD1, CRYBG1, CRYBG3, CRYL1, CRYZ, CS, CSDC2, CSMD1, CSMD3, CSNK1G1, CSNK2B, CSRNP3, CSRP1, CSRP2, CST3,
CSTF1, CSTF2, CSTF2T, CTCF, CTDSPL, CTDSPL2, CTNNA2, CTNNBIP1, CTNNBL1, CTPS2, CTSB, CTTNBP2, CTTNBP2NL, CUBN, CUL3, CUL4A, CUL5, CXCL12, CXCL8, CYB5D1, CYB5R1, CYCS, CYP7B1, CYRIA, CYTH2,
DAAM1, DAB2IP, DACH1, DARS2, DBF4, DBR1, DCAF1, DCAF10, DCAF12, DCAF17, DCAF4, DCAF5, DCBLD2, DCK, DCLK1, DCLK2, DCP1A, DCPH1, DCTN2, DCUN1D1, DCUN1D4, DCUN1D5, DCX, DDB1, DDHD2,
DDX1, DDX18, DDX23, DDX25, DDX42, DDX50, DDX60L, DELE1, DENND4A, DENND4C, DENND5A, DENND5B, DEPDC1, DEPDC1B, DERL1, DERPC, DGKB, DGKE, DGKH, DGKI, DHX15, DHX30, DHX33, DHX36, DHX40,
DHX9, DIAPH3, DIP2C, DIPK1A, DIPK2B, DIRAS1, DISP1, DIXDC1, DLC1, DLD, DLG1, DLG2, DLG5, DLGAP1, DLGAP2, DLGAP5, DMRTA2, DMTF1, DMWD, DMXL2, DNAAF9, DNAJA1, DNAJA2, DNAJB11, DNAJB7,
DNAJC10, DNAJC12, DNAJC13, DNAJC6, DNHD1, DNM1L, DNMT1, DNMT3A, DNMT3B, DOCK1, DOCK11, DOCK2, DOCK3, DOCK4, DOCK5, DOK5, DORIP1, DOT1L, DPF2, DPP10, DPY19L1, DPY19L2, DPYSL2, DPYSL3, DSCAML1,
DSE, DSEL, DST, DSTN, DTD2, DTX2, DTX4, DUS4L-BCAP29, DUSP1, DUSP4, DVL3, DYNC1I2, DYNC1LI2, DYNC2H1, DYNLL2, DYNLT1, DZIP3, E2F4, E2F7, E2F8, EARS2, EBAG9, ECPAS, EDEM2, EDNRB,
EEF2K, EEIG1, EFCAB7, EFEMP1, EFNA5, EFNB1, EFNB2, EGFL7, EGFR, EGLN1, EGR1, EGR3, EHD4, EHF, EHMT1, EHMT2, EID2, EIF1B, EIF2AK1, EIF2AK3, EIF2AK4, EIF2S1, EIF2S3, EIF3E, EIF3J,
EIF4E2, EIF4EBP2, EIF4ENIF1, EIF4G3, EIF4H, EIF5A2, EIF5B, ELAC2, ELAVL2, ELF1, ELF2, ELF3, ELFN2, ELOVL4, ELOVL6, ELP2, ELP3, EMB, EMC1, EML2, EML4, EMP1, EMSY, ENAH, ENHO,
ENOX2, ENPP2, ENPP4, ENSG00000167807, ENSG00000188223, ENSG00000196826, ENSG00000197991, ENSG00000250264, ENSG00000250349, ENSG00000255330, ENSG00000255639, ENSG00000255663, ENSG00000256206, ENSG00000256500, ENSG00000256646, ENSG00000256861, ENSG00000258465, ENSG00000258529, ENSG00000258790, ENSG00000259522, ENSG00000260914, ENSG00000265118, ENSG00000266997, ENSG00000267228, ENSG00000267318,
ENSG00000267699, ENSG00000267748, ENSG00000268083, ENSG00000268173, ENSG00000268643, ENSG00000269590, ENSG00000271741, ENSG00000272741, ENSG00000272822, ENSG00000272921, ENSG00000273217, ENSG00000277971, ENSG00000280148, ENSG00000280893, ENSG00000281348, ENSG00000282034, ENSG00000283208, ENSG00000283228, ENSG00000283761, ENSG00000284057, ENSG00000284431, ENSG00000284946, ENSG00000284989, ENSG00000285000, ENSG00000285130,
ENSG00000285238, ENSG00000285505, ENSG00000285542, ENSG00000285558, ENSG00000285816, ENSG00000285897, ENSG00000285942, ENSG00000285982, ENSG00000286239, ENSG00000287856, ENSG00000288550, ENSG00000288637, ENSG00000288640, ENSG00000288684, ENSG00000288721, ENSG00000288725, ENSG00000288894, ENSG00000288914, ENSG00000289360, ENSG00000289694, ENSG00000289697, ENSG00000289720, ENSG00000290263, ENSG00000291302, ENSG00000291313,
ENSG00000291315, ENTPD7, ENTREP3, EOMES, EP400, EPB41L1, EPB41L4A, EPC2, EPHA3, EPHA4, EPHA5, EPHA6, EPHA7, EPHB1, EPHX1, EPM2AIP1, EPN2, EPS15, EPS8, ERAP1, ERBB4, ERBIN, ERC2, ERCC1, ERCC4,
ERCC5, ERCC6, ERCC8, ERICH3, ERMARD, ERMN, ERMP1, ERP44, ESCO1, ESR1, ESRP1, ESYT2, ETFA, ETFB, ETFDH, ETNK1, ETS1, ETV3, EVI2A, EVX2, EWSR1, EXD2, EXO1, EXOC2, EXOC3,
EXOC6, EXOC6B, EXOSC6, F2R, F2RL1, FAABTP, FAM107A, FAM107B, FAM114A1, FAM117B, FAM120B, FAM120C, FAM13B, FAM168B, FAM169A, FAM171A1, FAM171B, FAM174A, FAM199X, FAM20C, FAM220A, FAM228B, FAM241A, FAM91A1, FANCD2,
FANCI, FANCL, FANCM, FAR1, FAR2, FARP1, FASN, FASTKD1, FASTKD2, FAT1, FAT3, FAT4, FAU, FAXC, FBH1, FBXL17, FBXL5, FBXO21, FBXO28, FBXO34, FBXO38, FBXO43, FBXO46, FBXO9, FBXW2,
FCF1, FCHO2, FDFT1, FDPS, FDX2, FERMT2, FGD4, FGF1, FGF13, FGF14, FGFR2, FH, FHOD1, FIG4, FILIP1, FIP1L1, FKBP14, FKBP15, FKBP4, FLCN, FLNA, FLNB, FLNC, FLRT2, FLRT3,
FLT1, FMNL2, FN1, FNBP1L, FNBP4, FNDC3A, FOCAD, FOLR1, FOS, FOXF2, FOXG1, FOXO3, FOXP1, FOXP2, FOXP4, FRAS1, FRAT1, FRK, FRMD6, FRMPD3, FRRS1L, FRY, FRYL, FRZB, FSBP,
FSD1L, FST, FSTL1, FSTL5, FUBP1, FUCA1, FUNDC1, FUNDC2, FUS, FUT8, FYTTD1, FZD10, FZD2, FZD3, FZD4, FZD7, G3BP1, G6PC2, GAB1, GAB2, GABARAPL1, GABBR2, GABRA1, GABRB2, GABRB3,
GABRG2, GAD1, GAD2, GALNT1, GAP43, GAPVD1, GAREM1, GARNL3, GARRE1, GART, GAS2L3, GATA2, GATA3, GATA6, GATM, GBE1, GCC2, GCLM, GCN1, GDA, GDAP2, GDE1, GEMIN4, GEMIN5, GEMIN8,
GET1, GET1-SH3BGR, GFM2, GFPT2, GFRA1, GFUS, GHITM, GID8, GIGYF2, GIMAP2, GIPC1, GIT2, GJA1, GLCE, GLRB, GLRX2, GLS, GLT8D1, GMFB, GMPPB, GMPS, GNA13, GNAI1, GNAL, GNAQ,
GNB1, GNE, GNG11, GNG4, GNG5, GNG7, GNL1, GNL3L, GNPTAB, GOLGA7, GOLGA8N, GOLGA8S, GP2, GPALPP1, GPAT3, GPATCH2L, GPBP1, GPC1, GPCPD1, GPHN, GPHRB, GPIHBP1, GPM6B, GPN1, GPR137C,
GPR139, GPR151, GPR153, GPR155, GPR158, GPR17, GPR22, GPR61, GPR85, GPRASP2, GPRASP3, GPRC5A, GPRC5B, GRAMD1B, GRAMD2B, GREB1, GREB1L, GRHL1, GRHL2, GRIA1, GRIA2, GRIA3, GRIA4, GRIN2A, GRIN2B,
GRK2, GRK3, GRK5, GRM1, GRM3, GRM8, GRPEL2, GSK3A, GSKIP, GSPT1, GTF2E2, GTF2I, GTF3C1, GTPBP1, GUCY1A2, GUCY1B1, GUF1, GXYLT1, GZF1, H1-5, H2AC4, H2AC6, H2AX, H2AZ2, H2BC14,
H2BC21, H4C6, HACE1, HADHB, HAPLN4, HAT1, HAUS3, HBP1, HCFC1, HCN1, HDGFL3, HDHD2, HEATR5B, HEATR6, HECTD2, HECTD3, HECTD4, HECW1, HECW2, HELB, HELLS, HELZ, HEPACAM, HERC1, HERC2,
HERC3, HERC4, HERPUD1, HIBADH, HIBCH, HIF1A, HIF1AN, HINT3, HIP1, HIVEP3, HK1, HLA-DQA2, HLA-DRA, HLA-E, HLF, HLTF, HMCES, HMCN1, HMG20A, HMGCS1, HMGCS2, HMGXB4, HMOX2, HNRNPA0, HNRNPA1,
HNRNPA1L2, HNRNPA3, HNRNPH2, HNRNPH3, HNRNPK, HNRNPL, HNRNPLL, HNRNPM, HOXA5, HOXC10, HOXD1, HPS6, HRH1, HRH2, HS2ST1, HS3ST1, HSDL1, HSPA1L, HSPA2, HSPA4L, HSPBP1, HSPG2, HTR2A, HTRA1, HTT,
HUWE1, HYOU1, IAH1, IARS1, IARS2, IBTK, ICAM2, ID2, IDH2, IER5, IFFO2, IFNAR2-IL10RB, IFRD1, IFT22, IFT38, IFT80, IGFBP7, IGIP, IGSF8, IKZF1, IKZF4, IKZF5, IL13RA1, IL17RA, IL31RA,
IL34, ILF3, ILK, IMMT, IMP3, IMPACT, INIP, INO80, INO80E, INPP4A, INPP5A, INPP5F, INPPL1, INSIG2, INTS14, INTS5, INTS7, INTU, INVS, IP6K1, IPO9, IQGAP1, IQGAP3, IQSEC3, IRF2BP2,
IRF2BPL, IRS1, IRX2, ITCH, ITGA11, ITGA5, ITGB5, ITGB8, ITM2C, ITPKB, ITPR3, ITPRIPL2, ITSN1, JAG1, JAK2, JARID2, JAZF1, JOSD1, JPT2, KALRN, KANSL1, KANSL1L, KARS1, KAT6A, KAT6B,
KAT8, KATNAL1, KBTBD11-OT1, KBTBD7, KCNA1, KCNA3, KCNA4, KCNC2, KCNJ3, KCNJ6, KCNJ8, KCNK1, KCNK10, KCNMB4, KCNN3, KCNQ3, KCNQ5, KCNS1, KCTD10, KCTD15, KCTD16, KCTD17, KCTD6, KDM1B, KDM2A,
KDM2B, KDM3A, KDM3B, KDM4B, KIAA0040, KIAA0408, KIAA0513, KIAA1217, KIAA1549, KIAA1549L, KIAA1671, KIAA1958, KIAA2012, KIF11, KIF13B, KIF14, KIF1B, KIF24, KIF3A, KIRREL3, KIT, KITLG, KLF11, KLF3, KLF4,
KLF5, KLF7, KLF8, KLHDC3, KLHDC9, KLHL12, KLHL13, KLHL17, KLHL18, KLHL2, KLHL20, KLHL24, KLHL26, KLHL3, KLHL31, KLHL36, KLHL6, KLHL8, KLHL9, KNDC1, KNG1, KNL1, KPNA3, KPNA4, KPNA5,
KPNB1, KRAS, KRCC1, KRIT1, KRT1, KRT19, KSR2, KTN1, KYNU, L1CAM, LACTB, LAMA2, LAMB1, LAMB2, LAMC1, LANCL3, LAPTM4B, LARGE1, LARGE2, LARP4B, LARP6, LARP7, LBR, LCMT2, LDB2,
LDB3, LDLRAD4, LEPR, LETM1, LGALS3, LGALS8, LGALSL, LGMN, LHX6, LIG3, LIG4, LIMCH1, LIMK1, LIN52, LIN7A, LIN7C, LINGO2, LIPA, LIPH, LIX1L, LMO2, LMO7, LNPK, LOC122539214, LOC128031833,
LOC128125822, LONP2, LONRF1, LONRF2, LOXL2, LOXL4, LPAR1, LPCAT2, LPGAT1, LRBA, LRCH2, LRIG1, LRIG2, LRP1, LRP10, LRP12, LRP1B, LRP4, LRP5, LRP6, LRP8, LRPPRC, LRRC2, LRRC28, LRRC4,
LRRC45, LRRC49, LRRC57, LRRC59, LRRC69, LRRC7, LRRC8A, LRRC8B, LRRC8D, LRRFIP2, LRRK1, LRRK2, LRRN1, LRRN3, LRRTM3, LRTM2, LSM11, LSM8, LTAP1, LTBP1, LTBP4, LTN1, LTO1, LTV1, LUZP1,
LYAR, LYN, LYPLA1, LYRM4, LYST, MACF1, MAD2L1, MAD2L2, MADD, MAFG, MAFK, MAGED2, MAGEE1, MAGEF1, MAGI2, MAGOHB, MAK16, MALT1, MAML2, MAMLD1, MAN1A2, MAN2B1, MAP2K2, MAP3K1, MAP3K2,
MAP3K20, MAP3K21, MAP3K3, MAP3K8, MAP3K9, MAP4K2, MAP4K4, MAP7, MAP9, MAPK1, MAPK10, MAPK14, MAPK8IP2, MAPKAPK5, MAPRE1, MAPRE3, MARCHF1, MARCHF4, MARCHF5, MARCHF6, MARCHF8, MARF1, MARK3, MARS2, MASP1,
MAST2, MAST4, MASTL, MAT2A, MAT2B, MATR3, MAU2, MBD2, MBD4, MBD5, MBIP, MBNL2, MBNL3, MBOAT1, MBOAT7, MBTPS1, MCCC1, MCF2, MCFD2, MCHR1, MCM4, MCTP1, MCTS1, MCU, ME3,
MECOM, MED12, MED12L, MED14, MED23, MED25, MED29, MED30, MEF2A, MEF2C, MEGF10, MEGF9, MEIS1, MET, METTL1, METTL16, METTL2B, METTL5, MEX3A, MEX3B, MFN1, MFSD6, MGAT2, MGAT3, MGAT4A,
MGAT5B, MGMT, MICAL3, MICU3, MIGA1, MIMS1, MINDY1, MINDY2, MKLN1, MKRN2, MLH3, MLLT10, MLLT11, MLLT3, MLLT6, MMAB, MMP16, MMUT, MN1, MNS1, MOB3A, MOB3B, MOB3C, MOB4, MOBP,
MOCS2, MON1B, MON2, MORF4L2, MOSPD1, MPC1, MPDZ, MPHOSPH8, MPHOSPH9, MPO, MPP2, MPPED2, MPV17, MR1, MRFAP1L1, MRPL20, MRPL39, MRPL42, MRPS10, MRPS23, MRPS27, MRPS35, MRRF, MRS2, MSANTD3-TMEFF1,
MSH6, MSI2, MSL2, MSL3, MSMO1, MSRB1, MSRB2, MT-ND4, MTA3, MTCL1, MTCL2, MTDH, MTFP1, MTHFD1, MTHFD1L, MTHFD2L, MTMR12, MTMR3, MTOR, MTR, MTREX, MTRR, MTSS1, MTURN, MYCBP2,
MYEF2, MYG1, MYH11, MYH14, MYH7, MYLK, MYO10, MYO18A, MYO1C, MYO5B, MYO5C, MYO6, MYO9A, MYOM1, MYOM2, MYRF, MYT1L, N4BP2, N4BP2L2, NAA25, NAA30, NADK2, NALF1, NAP1L1, NAP1L3,
NAP1L5, NAPB, NARS1, NAT10, NAV1, NBAS, NBEA, NBEAL1, NBR1, NCAM1, NCAM2, NCAN, NCAPD3, NCBP1, NCOA1, NDFIP1, NDFIP2, NDN, NDRG3, NDST1, NDUFA1, NDUFA10, NDUFA9, NDUFAF1, NDUFS1,
NDUFS6, NDUFS8, NEB, NEDD1, NEDD4, NEDD4L, NEFM, NEGR1, NEK9, NEMF, NET1, NETO1, NEXMIF, NF1, NFATC3, NFE2L2, NFIC, NFIX, NFXL1, NFYC, NGFR, NGLY1, NHERF2, NHLRC2, NHSL2,
NIPA2, NIPSNAP2, NIPSNAP3B, NKAPD1, NKTR, NKX2-3, NLGN1, NLGN3, NME6, NMNAT2, NMT2, NNAT, NNT, NOCT, NOL11, NOL9, NOSTRIN, NOTCH1, NOTCH2, NOTCH3, NOVA1, NOVA2, NPAS2, NPAT, NPC1,
NPHP3, NPHP3-ACAD11, NPTN, NPY, NR1D2, NR3C2, NR4A1, NR4A2, NR6A1, NRBF2, NRCAM, NRDC, NRF1, NRGN, NRIP1, NRP1, NRXN1, NRXN2, NSD3, NSMAF, NSUN3, NSUN4, NT5C2, NTM, NTN4,
NTPCR, NTRK3, NUAK1, NUAK2, NUDCD2, NUDT3, NUDT4, NUP133, NUP155, NUP160, NUP188, NUP210, NUP210L, NUP37, NUP85, NUP98, NUTF2, NVL, NWD2, NXF1, NXPH3, NYAP2, OAS2, OAZ2, OBI1,
OCIAD1, OGDH, OGDHL, OGT, OLFM1, OLFM3, ONECUT1, ONECUT2, OPCML, OR3A2, ORC2, ORC3, ORC6, OS9, OSBP, OSBP2, OSBPL11, OSBPL1A, OSBPL2, OSBPL5, OSBPL9, OSER1, OSGEP, OSMR, OSTM1,
OTOF, OTOGL, OTUD1, OTUD6B, OXCT1, OXR1, OXSR1, PABIR2, PACS2, PACSIN1, PAF1, PAFAH1B2, PAG1, PAGR1, PAK2, PALLD, PALS2, PAM, PAQR6, PARD3B, PARD6G, PARG, PARK7, PARP2, PARP8,
PARPBP, PARVA, PATJ, PATZ1, PAX3, PAXBP1, PBRM1, PCBP1, PCBP2, PCDH1, PCDH11X, PCDH19, PCDH20, PCDH7, PCDH8, PCDH9, PCDHA6, PCDHAC2, PCDHB15, PCDHB2, PCDHGA1, PCDHGA10, PCDHGA11, PCDHGA12, PCDHGA2,
PCDHGA3, PCDHGA4, PCDHGA5, PCDHGA6, PCDHGA7, PCDHGA8, PCDHGA9, PCDHGB1, PCDHGB2, PCDHGB3, PCDHGB4, PCDHGB5, PCDHGB6, PCDHGB7, PCDHGC3, PCDHGC4, PCDHGC5, PCGF5, PCK1, PCLO, PCM1, PCNP, PCNT, PCNX2, PCOLCE2,
PCSK7, PCYOX1, PCYT1A, PDCD10, PDE10A, PDE1A, PDE3B, PDE4DIP, PDE8A, PDE8B, PDGFC, PDGFD, PDGFRA, PDGFRB, PDIA3, PDIK1L, PDK1, PDK3, PDK4, PDLIM1, PDPK1, PDS5A, PDSS2, PDZD2, PECAM1,
PEDS1-UBE2V1, PELI1, PELI3, PER3, PERP, PEX26, PEX3, PEX5L, PFKFB4, PFKM, PGAM5, PGAP1, PGGT1B, PGM1, PGM2L1, PGRMC1, PHAF1, PHC3, PHF1, PHF10, PHF12, PHF14, PHF20, PHF20L1, PHF3,
PHF6, PHGDH, PHIP, PHLDB2, PHLPP1, PHYHIPL, PI15, PIAS2, PIAS4, PIGK, PIK3C2B, PIK3C2G, PIK3CA, PIK3CB, PIK3R1, PIK3R3, PIK3R4, PIP4K2C, PIP4P2, PITHD1, PITPNB, PITPNC1, PITPNM1, PITPNM2, PIWIL2,
PKD2, PKHD1L1, PKIA, PKIB, PKN2, PKP4, PLA2G6, PLAGL2, PLB1, PLCB4, PLCL1, PLCXD1, PLD5, PLEC, PLEKHA5, PLEKHM1, PLK2, PLPP4, PLPPR4, PLRG1, PLS1, PLS3, PLXDC2, PLXNA1, PLXNA4,
PLXNB1, PMPCB, PNP, PNPO, PNPT1, POFUT3, POGLUT1, POGZ, POLD3, POLR1A, POLR1B, POLR2B, POLR2D, POLR2E, POLR2I, POLR3B, POLR3C, POLR3G, POLR3K, POMK, POP4, POU6F2, PPA2, PPARGC1B, PPAT,
PPFIBP2, PPHLN1, PPIC, PPIG, PPM1A, PPM1E, PPM1F, PPM1H, PPM1K, PPME1, PPP1CB, PPP1CC, PPP1R12B, PPP1R13B, PPP1R2, PPP1R21, PPP1R2B, PPP1R3B, PPP1R3D, PPP1R3F, PPP1R7, PPP1R9A, PPP2CB, PPP2R2B, PPP2R2C,
PPP2R3A, PPP2R5A, PPP2R5E, PPP3CA, PPP3CB, PPP4R3A, PPP4R4, PPP6R3, PPRC1, PRAG1, PRDM16, PRDM2, PRDM5, PRDM8, PRDX3, PRELID1, PRELID3B, PREX2, PRICKLE2, PRKAA1, PRKAA2, PRKAR1B, PRKAR2A, PRKAR2B, PRKCA,
PRKCB, PRKCI, PRKDC, PRKG1, PRLR, PRMT3, PRMT5, PROCR, PROS1, PROSER1, PROX1, PRP4K, PRPF38B, PRPF39, PRR11, PRR36, PRRC1, PRRC2B, PRRG1, PRSS1, PRSS12, PRTG, PRUNE2, PSAT1, PSD3,
PSD4, PSEN1, PSENEN, PSMA1, PSMA2, PSMA3, PSMA6, PSMB6, PSMC6, PSMD1, PSMD2, PSME4, PSMG2, PTCD1, PTCD3, PTCHD4, PTEN, PTGES2, PTGES3, PTGFR, PTK2, PTK6, PTP4A1, PTPN12, PTPN13,
PTPN21, PTPN4, PTPN5, PTPRA, PTPRB, PTPRD, PTPRE, PTPRF, PTPRG, PTPRM, PTPRO, PTPRT, PTPRZ1, PURB, PVR, PWWP3B, PXN, PYGO1, QARS1, QPCT, QSER1, QSOX1, R3HDM2, RAB10, RAB11B,
RAB11FIP2, RAB12, RAB18, RAB22A, RAB25, RAB28, RAB2A, RAB30, RAB3B, RAB3GAP2, RAB5A, RAB5B, RAB5C, RAB6A, RAB7A, RAB8A, RAB9A, RAB9B, RABGAP1, RABGAP1L, RABL3, RAC1, RAD17, RAD18, RAD23B,
RAD51D, RAF1, RAI1, RAI14, RALGAPA1, RALGAPB, RALGPS1, RALYL, RANBP10, RANBP2, RANBP6, RANBP9, RAP1B, RAP1GDS1, RAP2B, RAP2C, RAPGEF2, RAPGEF3, RAPGEF5, RAPGEF6, RARB, RARG, RASA2, RASA3, RASAL2,
RASD1, RASD2, RASGRF1, RASGRF2, RASGRP3, RASL11A, RASL11B, RASSF2, RAVER2, RBBP9, RBFOX1, RBM12, RBM14-RBM4, RBM17, RBM23, RBM24, RBM27-POU4F3, RBM28, RBM3, RBM38, RBM39, RBM48, RBM4B, RBM5, RBM7,
RBM8A, RBMS1, RBMXL1, RBP4, RBPMS2, RC3H1, RC3H2, RCAN2, RDH10, RELN, REPS2, RER1, RET, RETREG1, RETREG2, REV1, RFC1, RFC2, RFFL, RFTN1, RFX3, RGMB, RGS17, RGS22, RGS5

microRNA: hsa-miR-32-5p
